Organism: Aspergillus nidulans FGSC A4
Source: Gene Ontology annotations
Aspect: molecular function
Evidence codes: IBA biological aspect of ancestor; IEA electronic annotation

Genes annotated directly (4):
- ANIA_01594 (uncharacterized protein): enables, IBA; IEA
- ANIA_09314: enables, IBA; IEA
- ANIA_03277 (uncharacterized protein): enables, IEA
- ANIA_03252 (uncharacterized protein): enables, IBA; IEA

GO term: terpene synthase activity
Catalysis of the formation of cyclic terpenes through the cyclization of linear terpenes (e.g. isopentenyl-PP, geranyl-PP, farnesyl-PP and geranylgeranyl-PP) containing varying numbers of isoprene units.
Identifier: GO:0010333
Parent terms: is a carbon-oxygen lyase activity, acting on phosphates
